RO4498484-000
Homo sapiens, Probes & Drugs

Targets (12):
- CLK1 (CDC like kinase 1): inhibitor; biochemical pActivity 6.82
- PRKX (protein kinase cAMP-dependent X-linked catalytic subunit): inhibitor; biochemical pActivity 5.74
- FLT3 (fms related receptor tyrosine kinase 3): inhibitor; biochemical pActivity 5.83
- CDC42BPA (CDC42 binding protein kinase alpha): inhibitor; biochemical pActivity 5.61
- AAK1 (AP2 associated kinase 1): inhibitor; biochemical pActivity 6.0
- CSNK2A1 (casein kinase 2 alpha 1): inhibitor; biochemical pActivity 6.83
- CSNK2A2 (casein kinase 2 alpha 2): inhibitor; biochemical pActivity 6.98
- CLK4 (CDC like kinase 4): inhibitor; biochemical pActivity 6.94
- DYRK1A (dual specificity tyrosine phosphorylation regulated kinase 1A): inhibitor; biochemical pActivity 6.17
- CSNK2A3 (casein kinase 2 alpha 3): inhibitor; biochemical pActivity 6.83
- CDKL5 (cyclin dependent kinase like 5): inhibitor; biochemical pActivity 5.8
- GAK (cyclin G associated kinase): inhibitor; biochemical pActivity 5.97
